Organism: Candidozyma auris
Source: Gene Ontology annotations
Aspect: biological process
Evidence codes: IEA electronic annotation

Genes annotated directly: acts upstream of or within, IEA (17):
CJI97_005197 CJI97_003084 B9J08_003272 CJI97_005481 B9J08_002197 B9J08_000162 B9J08_005256 CJI97_005001 RAD23 CJI97_004596 CJI97_001261 CJI97_002456 CJI97_005338 CJI97_005578 B9J08_004917 CJI97_001397 CJI97_004316

Further genes annotated to more specific terms (5):
- B9J08_000961
- B9J08_002752
- B9J08_003740
- B9J08_004253
- B9J08_005058

GO term: nucleotide-excision repair
A DNA repair process in which a small region of the strand surrounding the damage is removed from the DNA helix as an oligonucleotide. The small gap left in the DNA helix is filled in by the sequential action of DNA polymerase and DNA ligase. Nucleotide excision repair recognizes a wide range of substrates, including damage caused by UV irradiation (pyrimidine dimers and 6-4 photoproducts) and chemicals (intrastrand cross-links and bulky adducts).
Identifier: GO:0006289
Synonyms: NER; pyrimidine-dimer repair, DNA damage excision
Parent terms: is a DNA repair
Child terms with annotated genes: pyrimidine dimer repair by nucleotide-excision repair (1); transcription-coupled nucleotide-excision repair (2); global genome nucleotide-excision repair (1); nucleotide-excision repair involved in interstrand cross-link repair (4)
